HP_SMALL_THENAR_EMINENCE
Homo sapiens, MSigDB 2026.2.Hs, Human Phenotype Ontology

Small thenar eminence. Underdevelopment of the thenar eminence with reduced palmar soft tissue mass surrounding the base of the thumb. [https://orcid.org/0000-0002-0736-9199, PMID:19125433]

Exact source: HP:0001245

Members (13):
FGD4 EMILIN1 RAD51C FGFR2 HOXA13 RPS19 FBXW11 TBX5 DHRS3 EIF4A3 LEF1 SALL4 TOP2B
